Organism: Xenopus tropicalis
Source: Alliance of Genome Resources disease annotations
Evidence codes: IEA electronic annotation

Associated genes (1):
- slc17a8 (solute carrier family 17 (vesicular glutamate transporter), member 8): marker via orthology, IEA based on Slc17a8 (Rno)

Disease: trichinosis
A parasitic helminthiasis infectious disease that involves parasitic infection of animals and humans by Trichinella spiralis, Trichinella nativa or Trichinella britovi. Intestinal invasion causes diarrhea, abdominal pain and vomiting. Larval migration into muscle tissues can cause periorbital and facial edema, conjunctivitis, fever, myalgias, splinter hemorrhages, rashes, and blood eosinophilia. Myocarditis, central nervous system involvement, and pneumonitis can also occur.
Identifier: DOID:9784
Synonyms: human trichinelloses; Human Trichinellosis; trichinella spiralis infection; Trichinelliases; Trichinelliasis; Trichinelloses
Parent terms: is a Enoplida Infections
